# GOBP_CHOLESTEROL_EFFLUX

Organism: Mus musculus
Source: MSigDB 2026.2.Mm, GO biological process

cholesterol efflux

Members (67):
Abca1 Abca12 Abca2 Abca3 Abca5 Abca7 Abca8a Abca8b Abcg1 Abcg4 Abcg5 Abcg8 Adipoq Apoa1 Apoa2 Apoa4 Apoa5 Apob Apoc1 Apoc2 Apoc3 Apoe Apof Apom Arv1
Card6 Cav1 Ces1a Ces1e Ces1f Ces1g Comt Eepd1 Egf Fabp1 Gps2 Irak1 Lamtor1 Lipa Lrp1 Mapk3 Naxe Nfkb1 Npc1 Npc2 Nr1h2 Nr1h3 Pla2g10 Pltp Pon1
Pparg Ptch1 Scarb1 Scp2 Shh Sirt1 Smpd1 Soat1 Soat2 Spg11 Srebf2 Stx12 Trem2 Tsku Ttc39b Yjefn3 Zdhhc8

Exact source: GO:0033344
